# positive regulation of neurotransmitter secretion (GO:0001956)

Organism: Homo sapiens
Source: miEAA, GO Annotations indirect mature

microRNAs (56):
hsa-miR-4667-3p, hsa-miR-4638-3p, hsa-miR-5187-5p, hsa-miR-4536-3p, hsa-miR-6783-3p, hsa-miR-942-3p, hsa-miR-660-3p, hsa-miR-4462, hsa-miR-6072, hsa-miR-1343-3p, hsa-miR-5689, hsa-miR-4642, hsa-miR-6767-3p, hsa-miR-3141, hsa-miR-6837-5p, hsa-miR-4685-5p, hsa-miR-505-5p, hsa-miR-151b, hsa-miR-3189-3p, hsa-miR-939-3p, hsa-miR-6728-5p, hsa-miR-20a-3p, hsa-miR-8485, hsa-miR-6865-3p, hsa-miR-551b-3p,
hsa-miR-1225-3p, hsa-miR-4643, hsa-miR-545-5p, hsa-miR-543, hsa-miR-3941, hsa-miR-6742-3p, hsa-miR-802, hsa-miR-6758-5p, hsa-miR-3690, hsa-miR-4793-5p, hsa-miR-6856-5p, hsa-miR-7114-3p, hsa-miR-4802-3p, hsa-miR-4750-3p, hsa-miR-6836-3p, hsa-miR-212-5p, hsa-miR-8064, hsa-miR-4254, hsa-miR-449b-3p, hsa-miR-335-5p, hsa-miR-3143, hsa-miR-6891-3p, hsa-miR-4786-3p, hsa-miR-330-5p, hsa-miR-6852-5p,
hsa-miR-6769a-3p, hsa-miR-4256, hsa-miR-1180-5p, hsa-miR-3152-5p, hsa-miR-151a-5p, hsa-miR-551a
